Organism: Homo sapiens
Source: Gene Ontology annotations
Aspect: molecular function
Evidence codes: EXP inferred from experiment; IBA biological aspect of ancestor; IDA direct assay; IEA electronic annotation; IMP mutant phenotype; IPI physical interaction; ISS sequence or structural similarity

Genes annotated directly (29):
- AKT1 (AKT serine/threonine kinase 1): enables, IPI with YWHAZ PMID:10102273
- CFTR (CF transmembrane conductance regulator): enables, EXP (has input YWHAG) PMID:26888287; EXP (has input YWHAZ) PMID:26888287; IMP (has input YWHAB) PMID:26888287; IPI with YWHAQ, YWHAB, SFN, YWHAG PMID:26888287; 2 more
- DAB2IP (DAB2 interacting protein): enables, IDA PMID:17389591
- DDIT4 (DNA damage inducible transcript 4): enables, IBA; IEA
- ESR1 (estrogen receptor 1): enables, IPI with YWHAB PMID:21946067
- FOXK1 (forkhead box K1): enables, IPI with UniProtKB:P62259 PMID:29861159
- HDAC7 (histone deacetylase 7): enables, IDA PMID:16980613
- HLA-F (major histocompatibility complex, class I, F): enables, IDA PMID:16709803
- HSPB6 (heat shock protein family B (small) member 6): enables, EXP (has input SFN) PMID:28089448
- KIF13B (kinesin family member 13B): enables, IDA PMID:20194617
- KLHL22 (kelch like family member 22): enables, IPI with YWHAE PMID:29769719
- KSR1 (kinase suppressor of ras 1): enables, IDA PMID:29433126
- NEK1 (NIMA related kinase 1): enables, ISS; IEA
- NFATC2 (nuclear factor of activated T cells 2): enables, EXP (has input YWHAQ) PMID:29432148
- PI4KB (phosphatidylinositol 4-kinase beta): enables, IDA PMID:23572552
- PPP1R12A (protein phosphatase 1 regulatory subunit 12A): enables, IDA PMID:20354225
- RBM7 (RNA binding motif protein 7): enables, IDA PMID:25189701; IPI with YWHAE, YWHAZ PMID:25189701
- RIPOR1 (RHO family interacting cell polarization regulator 1): enables, IDA PMID:25588844; IDA PMID:27807006
- RIPOR2 (RHO family interacting cell polarization regulator 2): enables, IDA PMID:24687993; IDA PMID:27556504
- RPTOR (regulatory associated protein of MTOR complex 1): enables, IDA PMID:18439900
- SIK1 (salt inducible kinase 1): enables, IDA PMID:18348280
- SRPK2 (SRSF protein kinase 2): enables, ISS
- SYNPO2 (synaptopodin 2): enables, ISS; IEA
- TBC1D22A (TBC1 domain family member 22A): enables, IDA PMID:23572552; IEA
- TBC1D22B (TBC1 domain family member 22B): enables, IDA PMID:23572552; IEA
- TMCC3 (transmembrane and coiled-coil domain family 3): enables, IDA PMID:27697108
- TP53 (tumor protein p53): enables, EXP PMID:20206173
- ZFP36 (ZFP36 zinc finger CCCH-type): enables, IDA PMID:15014438; IEA
- ZFP36L1 (ZFP36 like 1 zinc finger CCCH-type): enables, IDA PMID:15538381; IDA PMID:18326031

Genes annotated directly: enables, IEA (4):
- AANAT (aralkylamine N-acetyltransferase)
- IRS2 (insulin receptor substrate 2)
- PRKCE (protein kinase C epsilon)
- YWHAQ (tyrosine 3-monooxygenase/tryptophan 5-monooxygenase activation protein theta)

GO term: 14-3-3 protein binding
Binding to a 14-3-3 protein. A 14-3-3 protein is any of a large family of approximately 30kDa acidic proteins which exist primarily as homo- and heterodimers within all eukaryotic cells, and have been implicated in the modulation of distinct biological processes by binding to specific phosphorylated sites on diverse target proteins, thereby forcing conformational changes or influencing interactions between their targets and other molecules. Each 14-3-3 protein sequence can be roughly divided into three sections: a divergent amino terminus, the conserved core region and a divergent carboxy-terminus. The conserved middle core region of the 14-3-3s encodes an amphipathic groove that forms the main functional domain, a cradle for interacting with client proteins.
Identifier: GO:0071889
Parent terms: is a protein binding
